Disease: childhood astrocytic tumor
Species: Xenopus laevis
Database: Alliance of Genome Resources disease annotations
Identifier: DOID:3079
Synonyms: juvenile astrocytoma; pediatric astrocytoma
Parent terms: is a malignant astrocytoma
Evidence codes: IEA electronic annotation

Associated genes (1):
- rtel1.L (regulator of telomere elongation helicase 1 L homeolog): implicated via orthology, IEA based on RTEL1 (Hsa)
